Organism: Homo sapiens
Source: Enrichr library Jensen COMPARTMENTS
Set type: proteins located in a subcellular compartment
Resource: http://compartments.jensenlab.org/

Genes (18):
GRK4, RGS9, GUCA1B, GRK7, RHO, ABCA4, PDE6B, GUCY2D, PDE6A, GNGT1, GNB1, PDE6G, SPTBN5, PCDHB8, GRK1, GNAT1, GUCA1A, GUCA1C

Set: Photoreceptor disc membrane
